Organism: Mus musculus
Source: Enrichr library Allen Brain Atlas
Set type: genes expressed above or below the brain average in a brain structure
Resource: http://www.brain-map.org/

Up-regulated or higher (301):
Aadac, Abcb10, Abcb7, Acadvl, Acot8, Acsl5, Actrt2, Acvrl1, Adam28, Adam29, Adam30, Adamts12, Adcy6, Adgrg1, Akr1b10, Amigo2, Anapc4, Angel2, Ankmy2, Ar, Arg1, Arhgap36, Arl10, Arl6, Arr3,
Asb4, Atf3, Atxn2l, Avp, Awat1, Bcl3, Bet1, Blcap, Bpifa1, Brd3, Brd8, Btnl2, Bub3, C17ORF80, C1qtnf6, C2ORF49, Calcr, Castor1, Cav3, Ccdc15, Ccdc77, Ccdc82, Ccn4, Ccn5, Cd4,
Cd8b1, Cdc7, Clcc1, Clec11a, Clec7a, Cln3, Clock, Cnn2, Col23a1, Col4a3, Coq8b, Cpsf4l, Ctsk, Cxcl13, Cyp24a1, Cyp26a1, Ddx19b, Ddx39a, Ddx39b, Degs2, Derl2, Dhcr7, Dlec1, Dlx1, Dnajc11,
Drc11, Dync2h1, E2f1, E2f2, Ebf2, Ebf4, Ebi3, Ecel1, Efcab5, Efna5, Elovl3, Epm2aip1, Epx, Epyc, Erp44, Esr1, Exosc2, Fastkd5, Fbxo10, Fcer1g, Fgf23, Fgf3, Fhad1, Fhl5, Foxj1,
Foxl1, Frmpd2, Frzb, Fscn2, Fzd2, G6pc1, Gabrq, Gal, Gc, Gclc, Rgs16, Gdpd2, Get1, Gjd4, Glg1, Gnb2, Golga5, Gpat3, Gpbp1l1, Gpc3, Gpld1, Gpr101, Gpr22, Gpr85, Gpr87,
Gprasp1, Gpx3, Gpx6, Grik1, Gsx1, Gtf2h2, Gtf3c5, Ngb, Hand1, Haus4, Hdac6, Heatr1, Hesx1, Hnf4a, Hook3, Hormad2, Hsd17b13, Ift81, Igbp1, Igsf5, Il13ra1, Il17b, Il4i1, Ilkap, Ing5,
Insl5, Ints8, Isg15, Islr, Itgb7, Itih3, Kcne3, Kcne4, Kiss1, Klf4, Kmt5c, Kprp, Kti12, Lad1, Lfng, Lims2, Lman1l, Lztfl1, Mageh1, Magel2, Mansc1, Marchf7, Marcksl1, Mc4r, Mesd,
Mest, Metap1d, Mlc1, Mmachc, Mogat1, Mpzl2, Myo1f, Mypn, Ndn, Nipal4, Nlrx1, Nmb, Nnat, Nol3, Nr1d1, Nr2f2, Nts, Nubp2, Nuf2, OR7C2, Or9a2, Oxt, P2rx3, P3h3, Pak3,
Panx3, Parp8, Pbx1, Pcdh17, Pcsk1n, Pdik1l, Peg10, Peli1, Per2, Pgr, Pitpnm1, Plekhn1, Plin5, Plxnb2, Pnoc, Podxl2, Pou2f2, Ppp1r14c, Prdx4, Prkcsh, Pkd1, Prlr, Prmt2, Prps1l1, Psmb11,
Ptx3, Rab44, Rabl2, Rarres2, Rbbp6, Rcn1, Rgs10, Ripply3, Rnase9, Rnf139, Rnf183, Rnpc3, Rorb, Rpl19, Rpl5, Rps11, Rps12, Rps6ka6, Rps7, S100pbp, Sass6, Scg2, Scml4, Sdc4, Sell,
SERPINA1, Sft2d2, Sgcg, Sh3yl1, Shisa2, Shroom1, Slc14a2, Slc33a1, Slc5a11, Slc7a6os, Spink1, Spint2, Ssbp4, Stard3nl, SULT1C3, Syt10, Terf1, Tfcp2, Thap2, Timd4, Tmed4, Tmem161b, Tmem168, Tmem176a, Tmem190,
Tmem209, Tmem234, Tmlhe, Tom1, Traf5, Trappc5, Trat1, Trh, Ttll4, Tubg2, Txnip, Ubxn2a, Usp24, Vat1, Vax1, Vipr2, Vpreb3, Vps11, Vps37c, Wdr46, Wdr55, Yipf7, Zbp1, Zbtb8a, Zdbf2,
Zfp57

Down-regulated or lower (300):
Acbd5, Acox2, Acox3, Acp3, Adamts17, Agps, Amz1, Apobec4, Appl1, Arhgef37, Arl6ip4, Arsa, Asap1, Asprv1, Atg9a, Atp5mc1, Atp6v1e2, Atp8b3, Atpaf1, Braf, Btbd1, Bzw2, C11ORF87, C14ORF169, C17ORF75,
C19ORF18, C1ORF111, C1ORF131, C1ORF228, C1ORF27, C1qtnf12, C2cd3, C4ORF19, C6ORF47, C8ORF82, C9ORF156, C9ORF40, Cacng7, Camsap1, Capn1, Cbx4, Cby3, Ccdc43, Ccdc7a, Ccdc87, Ccdc93, CCT8L2, Cd164l2, Cda, Cdk16,
Cdk5rap2, Cep72, Cep76, Chchd7, Ckm, Cndp2, Cog6, Commd9, Coro1b, Coro6, Coxfa4, Cplx3, Cps1, Cryba4, Ctr9, Cyp2r1, Dab2, Dapk3, Dcaf6, Ddhd2, Ddx10, Ddx21, Dexi, Dio1, Diras2,
Dis3l, Dmgdh, Dna2, Dnaaf10, Dpp7, Dpy19l2, Edn3, Egfl6, Eno1, Eny2, Epn3, Esf1, Evx2, Fam107b, Fam131b, Fam98b, Fbrsl1, Fes, Fyttd1, Gdpd5, Glcci1, Glis3, Glrx5, Gna12, Gpatch2,
Gpr12, Gtf2a1l, Gtf2e1, Haus5, Hcfc1r1, Heatr5a, Hecw1, Higd1c, Hnrnpa2b1, Hoxc5, Hoxd1, Hpn, Hsd17b1, Htr2b, Ifnb1, Inpp4a, Insr, Ipmk, Irak4, Itprip, Kazald1, Kcna1, Kcna2, Kcnd1, Kcnj11,
Kcnq2, Kif20a, Klhdc7a, Krt18, Krt222, Ldhc, Lhpp, Lmnb1, Lpin3, Lysmd2, Man2a1, Mdh1b, Me3, Mfap4, Mia2, Micu1, Mob2, Mphosph8, Mrpl3, Msh3, Mtch2, Mthfd2l, Mtpap, Myo3a, Ncapd2,
Ncapd3, Ncapg, Nck1, Ndufaf4, Ndufb3, Ndufb6, Necab3, Nek1, Nipa1, Nkiras1, Nme6, Nom1, Notch1, Noxo1, Nploc4, Npm2, Nsmce2, Nsun6, Nt5c1a, Ntng2, Nxph1, Odad1, Or4c3, OR7A17, Osbpl7,
Otop3, Pacrg, Paqr9, Parg, Pbk, pc, Pcdha12, Pcdhb3, Pde7a, Pgap6, Pin4, Pklr, Plcz1, Plpp5, Plxna1, Polr1c, Polr3a, Porcn, Pou4f1, Ppfibp2, Ppp2r2a, Ppp2r2d, Ppp2r3c, Prcp, Prkd2,
Prokr1, Psmc1, Ptges, Pusl1, Pwwp3b, Pygo2, Pyroxd1, Rabgef1, Rapgef2, Rapgef5, Rcbtb1, Rims1, Ripk1, Rlim, Rnase10, Rpusd3, Rrm2, Rrm2b, Rwdd1, Sack1d, Sack1g, Sae1, Samm50, Sclt1, Scnn1b,
Sephs1, Septin7, Serf2, Serpina5, Sgf29, Sgo1, Sh3pxd2a, Shmt2, Slc12a5, Slc29a2, Nat2, Smc2, Snf8, Spatc1, Spdya, St3gal6, Stag1, Stard9, Stbd1, Styk1, Sun2, Sv2b, Syce2, Syt5, Taf7l,
Tas2r131, Tbc1d12, Tbl1xr1, Tbp, Tbx19, Tcap, Tcf19, Tgfbr3, Them4, Timm8a1, Tk1, Tlk2, Tlr3, Tmem43, Tmem81, Tmem87a, Tnnt2, Tomm22, Trim33, Trim50, Trim59, Tsnaxip1, Ttbk1, Ttc33, Ttll7,
Ubac1, Ube2g1, Ubxn7, Ucp3, Unc50, Unc93a, Uros, Usp39, Usp49, Usp5, Uspl1, Vwa5b1, Wfdc8, Zbtb10, Zbtb26, Zbtb43, Zbtb44, Zdhhc12, Zdhhc24, Zfand1, Zfp322a, Zfp592, Zfp704, Zfp93, ZNF35

Gene list: Anteroventral periventricular nucleus
